BTB/Kelch-associated
Homo sapiens, Harmonizome dataset InterPro Predicted Protein Domain Annotations

Link: https://www.ebi.ac.uk/interpro/entry/IPR011705
Set type: protein domain
Association: protein-protein domain associations by sequence similarity to domain signatures
Measurement: association by computational motif search

Genes (60):
KLHL4, KBTBD6, KLHL34, KLHL35, KLHL6, KLHL20, BTBD9, KLHL24, KLHL29, KLHL21, KLHL17, KLHL1, BTBD2, KLHL30, KEAP1, KLHL5, LGALS3BP, KLHL10, KLHL8, KLHL41, KBTBD4, IVNS1ABP, KLHL28, KLHL3, KLHL27,
KBTBD3, KBTBD7, KLHL36, CCIN, KLHL38, KBTBD12, KBTBD2, KLHL15, GAN, BTBD7, KLHL22, KLHL9, KLHL32, KLHL25, ENC1, BTBD3, PHOSPHO2-KLHL23, KLHL11, KLHL31, KLHL14, KLHL42, KLHL13, KLHL40, GMCL1, KBTBD8,
BTBD17, KLHL26, KLHL33, BTBD1, BTBD6, KLHL7, KLHL2, KLHL18, KLHL12, BTBD19
